Pseudomonas Kynureninase (Pseudo kynU)
Therapeutic Target Database, preclinical target

Gene: Pseudo kynU
Synonyms: L-kynurenine hydrolase
EC number: EC 3.7.1.3
Function: Catalyzes the cleavage of L-kynurenine (L-Kyn) and L-3-hydroxykynurenine (L-3OHKyn) into anthranilic acid (AA) and 3-hydroxyanthranilic acid (3-OHAA), respectively.

Drugs by highest clinical status
Preclinical: S-Phenyl-L-cysteine sulfoxide
